CREB1 (cAMP responsive element binding protein 1) (part 2 of 9)
Homo sapiens, UniBind robust binding sites

Method: ChIP-seq peaks with a well-placed motif match, within 1000 bases of a transcription start site; from most of the collection's experiments

Genes with a site, most supported first, continued:
ACYP2, AHSA2P, PPP3R1, AC017083.1, EGR4, MRPL19, GGCX, VAMP8, TMEM150A, POLR1A, PTCD3, RNF103, EIF2AK3, EIF2AK3-DT, SNRNP200, NCAPH, GCC2, CCDC138, MAP3K2, MAP3K2-DT, IWS1, SFT2D3, PLEKHB2, DARS1, DARS1-AS1,
BBS5, ENSG00000251569, DLX2, DLX2-DT, FKBP7, CWC22, COQ10B, C2orf69, LOC101927687, STRADB, TRAK2, METTL21A, ZFAND2B, SCG2, RHBDD1, ENSG00000290086, NUCLEOLIN, LINC00471, THAP4, ATG4B, ING5, CDC25B, GPCPD1, CRLS1, MCM8-AS1,
LINC00652, LCDR, NXT1, MCTS2, EIF2S2, TP53INP2, ACSS2, TGIF2, TGIF2-RAB5IF, TTI1, RPRD1B, ACTR5, SERINC3, SLC35H1, LOC124904917, UBE2V1, AL161937.1, LINC01275, CEBPB-AS1, RAE1, STX16, FAM217B, PPP1R3D, ENSG00000130703, RPS21,
RPS21-DT, TPD52L2, ENSG00000268858, ENSG00000290226, HSPA13, GART, SON, DYRK1A, AP001437.1, AP001437.2, HMGN1, PDXK, SLC19A1, ENSG00000288885, ATP6V1E1, ZMAT5, UQCR10, MAFF, MRTFA, LMCD1, ENSG00000227110, MKRN2, CCDC174, SGO1, ENSG00000231304,
NKIRAS1, NEK10, AC099535.2, MLH1, EPM2AIP1, SLC25A38, AC104850.2, SS18L2, SNRK, SETD2, ENSG00000227398, KIF9, KLHL18, PTPN23, PTPN23-DT, MAP4, QRICH1, GMPPB, IP6K1, LINC03143, HYAL3, NAA80, MANF, ENSG00000288988, RBM15B,
WDR82, DCP1A, DENND6A, DENND6A-DT, CFAP20DC, ENSG00000243295, ENSG00000270562, PPP4R2, TFG, CBLB, ENSG00000288848, ATP6V1A, NAA50, AC108693.2, GOLGB1, ENSG00000288868, HSPBAP1, TPRA1, MCM2, RAB7A, HMCES, AC137695.3, GK5, XRN1, HPS3,
EIF2A, IFT80, PRKCI, SKIL, RPL22L1, ZNF639, ATP11B, ENSG00000240063, LSG1, TFRC, PCYT1A, PCGF3-AS1, SLBP, ENSG00000249673, STX18, STX18-AS1, WDR1, ENSG00000289865, RAB28, SMIM14, SMIM14-DT, SRD5A3, ENSG00000288695, AREG, RCHY1,
THAP6, PAQR3, ENSG00000249307, LIN54, HELQ, MRPS18C, FAM13A, EIF4E, LAMTOR3, CYP2U1-AS1, HADH, AP1AR, ENSG00000260526, SNHG8, SNORA24, SEC24D, MAD2L1, ENSG00000250938, LARP1B, USP38, USP38-DT, SLC10A7, ENSG00000288998, DAP, DAP-DT,
NUP155, HMGCS1, PLK2, ELOVL7, ADAMTS6, CERT1, POLK, ZBED3, ZBED3-AS1, PDE8B, ATG10, MEF2C-AS2, RFESD, FEM1C, MARCHF3, RAPGEF6, FAM13B, ENSG00000246323, PURA, LOC124900193, EIF4EBP3, VTRNA1-2, VTRNA1-3, TAF7, ENSG00000288095,
DIAPH1, ENSG00000288737, CLTB, NHP2, ENSG00000289726, CLK4, HNRNPH1, AL138831.2, ENSG00000288904, TMEM170B, HIVEP1, FAM8A1, ENSG00000286885, TPMT, KDM1B, E2F3, BTN3A2, H2BC12, MIR3143, H2AC12, H2BC13, ENSG00000217862, H2AC13, H2BC16P, H2AC16,
HLA-A, ENSG00000227766, TRIM26, HLA-L, HCG18, TRIM39, HLA-E, ABCF1, ENSG00000290047, ATAT1, HLA-C, ENSG00000288813, PRRC2A, ENSG00000289375, ABHD16A, LSM2, NEU1, PSMB8-AS1, PSMB8, PSMB9, TAP1, HLA-DMA, ENSG00000248993, VPS52, RPS18,
PHF1, PPARD, BRPF3, ENSG00000246982, TBCC, RRP36, CUL7, ABCC10, TJAP1, POLR1C, LRRC73, AARS2, PHF3, BCKDHB, SYNCRIP, ENSG00000271793, PNRC1, UBE2J1, UFL1, ENSG00000233797, ASCC3, ENSG00000260000, CD164, AL359711.2, AMD1,
REV3L, TRAF3IP2-AS1, TSPYL1, SERINC1, ENSG00000279114, BCLAF1, LOC124901408, VTA1, NMBR, PLAGL1, TAB2, PACRG, PRKN, ERMARD, DYNLT2, PSMB1, TBP, COX19, PSMG3, PSMG3-AS1, FSCN1, ENSG00000235944, ENSG00000291099, KDELR2, C1GALT1,
TMEM106B, TSPAN13, AHR, LOC101927609, ENSG00000283321, ENSG00000290106, BBS9, HERPUD2, HERPUD2-AS1, SEPTIN7, SEPTIN7-DT, C7orf25, UBE2D4, PPIA, ENSG00000272693, TPST1, RABGEF1P1, RABGEF1, AC027644.3, ABHD11, CCDC146, ENSG00000214439, ENSG00000291121, DMTF1, DMTF1-AS1,
TMEM243, MTERF1, LOC112267986, TMBIM7P, GATAD1, LAMTOR4, ENSG00000288976, PMS2P1, ENSG00000272752, ENSG00000290682, GNB2, POP7, ORC5, ENSG00000228393, HBP1, SAMTOR, ENSG00000279086, LSM8, NDUFA5, ZYX, FAM131B-AS2, PRKAG2, ACTR3B, ENSG00000289146, DNAJB6,
XPO7, TNFRSF10B, TNFRSF10B-AS1, ENTPD4, ENSG00000253390, PPP2R2A, CCDC25, RNU6-1276P, FBXO16, EXTL3, RNF122, ASH2L, LINC03042, ADAM9, TM2D2, SLC20A2, SMIM19, UBE2V2, AC013701.2, ZBTB10, SNX16, LINC02235, PDP1, MIR378D2HG, MIR378D2,
GEM, NDUFAF6, RNF19A, SLC25A32, DCAF13, DERL1, TRIB1, PVT1, PHF20L1, DENND3-AS1, SLC45A4, C8orf82, RPL8, MIR6850, CDC37L1, CDC37L1-DT, RIC1, INCR1, TZMP1, TOPORS, ENSG00000288684, RN7SKP114, DCAF12, NUDT2, KIF24,
VCP, LOC101926948, RNF38, PABIR1, CEP78, ENSG00000289440, NINJ1, PTPDC1, ZNF782, ERP44, INVS, ZNF189, MRPL50, NR6A1, RPL35, ARPC5L, ZER1, NUP188, DOLK, LOC124900275, TOR1B, ENSG00000289000, GTF3C5, LOC105376306, UBAC1,
SEC16A, C9orf163, TMEM203, NDOR1, ZMYND19, HCCS, HCCS-DT, SCML1, PDK3, GK, ATP6AP2, CXorf38, SYN1, ZNF182, SPACA5, KDM5C, RLIM, COX7B, ARMCX6, LL0XNC01-250H12.3, PRPS1, RPL39, LOC107985694, UPF3B, NKAP,
ENSG00000282933, CUL4B, ZNF75D, ZNF449, HTATSF1, EOLA1, ENSG00000241489, EOLA1-DT, TREX2, HAUS7, IKBKG, DVL1, CEP104, DFFB, KCNAB2, NPHP4, PARK7, RERE, UBE4B, SZRD1, PITHD1, ELOA-AS1, CEP85, CCDC28B, ZSCAN20,
SMIM12, ZMYM6, ZMYM1, ENSG00000271741, NCDN, KIAA0319L, AIRIM, YRDC, C1orf122, SMAP2, CCDC30, AL139289.3, DYNLT4, BTBD19, ENSG00000290041, EIF2B3, LINC01144, GPBP1L1, PIK3R3, RAD54L, STIL, CDKN2C, OSBPL9, TXNDC12, ITGB3BP,
EFCAB7, FUBP1, BCL10, ENSG00000223653, ZNF644, SLC71A1, ENSG00000288826, TAF13, TMEM167B, TMEM167B-DT, ATXN7L2, GNAI3, ENSG00000290117, DDX20, CTTNBP2NL, RSBN1, AL137856.1, NRAS, WDR3, GDAP2, SEC22B, ENSG00000287978, RNVU1-27, PRPF3, SETDB1,
GABPB2, VPS72, FDPS, GON4L, RIT1, LMNA, COPA, NCSTN, ENSG00000289141, NUF2, RGS5, LOC127814295, POGK, TADA1, MPC2, DCAF6, ATP1B1, METTL13, TOR1AIP1, AL353708.3, STX6, RNASEL, RGL1, ARPC5, ENSG00000273004,
RGS2, TIMM17A, TMCC2, UTP25, LINC02608, PPP2R5A, PROX1, PROX1-AS1, RRP15, EPRS1, DNAH14, LINC02809, OBSCN-AS1, TRIM11, AL139288.1, H2AC25, H2BC26, SPRTN, EXOC8, KCNK1, ENSG00000289305, IRF2BP2, TBCE, GNG4, LYST,
OPN3, CHML, AL133390.1, ZNF672, PFKFB3-AS1, KIAA1217, AL160291.1, ENSG00000290535, SEPTIN7P9, MARCHF8, ZFAND4, SGMS1, ENSG00000226200, ZWINT, LOC124902546, RHOBTB1, LOC107984236, SIRT1, DDX50, PPA1, DNAJC9, DNAJC9-AS1, ENSG00000288559, BMS1P4-AGAP5, GLUD1P3,
BMS1P4, ENSG00000290737, VDAC2, ZNF503, ZNF503-AS2, AC010997.3, GLUD1, SHLD2, ARHGAP19, ARHGAP19-SLIT1, FRAT1, SLC25A28, ENSG00000260475, NDUFB8, ENSG00000255339, SLF2, AL138762.1, LDB1, CNNM2, LOC107984265, PDCD11, ATP5MK, DUSP5, PDCD4, ENSG00000203497,
PLEKHA1, C10orf143, DUSP8, KRTAP5-AS1, CTSD, AC068580.1, ENSG00000250644, WEE1, FAR1, ENSG00000254791, PSMA1, PIK3C2A, NUCB2, ALKBH3, ENSG00000246250, ARFGAP2, DDB2, MADD, SLC39A13, SLC39A13-AS1, MED19, TMX2, TMX2-CTNND1, PATL1, PRPF19,
TUT1, ENSG00000255508, TTC9C, SLC3A2, ARL2, ARL2-SNX15, AP000769.2, MAP3K11, RELA, RELA-DT, CCS, CCDC87, PC, STARD10, POLD3, PRCP, DDIAS, ANKRD42, ANKRD42-DT, CREBZF, PICALM, SLC36A4, CEP295, MED17, BIRC3,
SIK2, SIK3, AP000936.1, PAFAH1B2, ENSG00000254678, NECTIN1, ENSG00000254854, MSANTD2, MSANTD2-AS1, NCAPD3, VPS26B, PEX5, AC018653.1, M6PR, BORCS5, LOH12CR2, DDX47, TM7SF3, MED21, PPFIBP1, SINHCAF, PUS7L, IRAK4, ENSG00000273015, SLC38A2-AS1,
KANSL2, RHEBL1, TFCP2, DAZAP2, KRT8, KRT18, MAP3K12, ATF7, ATF7-NPFF, COPZ1, CD63, CD63-AS1, DNAJC14, TMEM198B, CDK2, PMEL, AC025162.1, PAN2, ARHGAP9, CRADD, DRAM1, TXNRD1, TMEM263-DT, FICD, LINC01498,
FAM222A, ERP29, TBX3, PEBP1, DYNLL1, ZCCHC8, AC127002.2, SBNO1, SBNO1-AS1, MIR8072, ATP6V0A2, ZNF26, MPHOSPH8, LATS2, MIPEP, PCOTH, COG3, FNDC3A, AL161421.1, WDFY2, VPS36, CKAP2, CKAP2-DT, CLN5, ENSG00000283208,
AL442067.3, TPP2, ING1, TFDP1, CCNB1IP1, ZNF219, REM2, ENSG00000270433, TM9SF1, ENSG00000288820, MIS18BP1, ARF6, ATL1, GCH1, ACTR10, DAAM1, SUSD6, COX16, DCAF4, BBOF1, ENTPD5, ABCD4, FOS, GALC, ATXN3,
BTBD7, UNC79, ENSG00000258982, YY1, CINP, TECPR2, EIF5, ENSG00000291313, ENSG00000279140, TEDC1, KLF13, NOP10, NUTM1, BUB1B, CCDC32, MGA, MAPDA, LCMT2, SERF2, SHF, AC051619.8, SLC28A2-AS1, AC051619.11, SCG3, LEO1,
GNB5, ENSG00000259577, MINDY2, MINDY2-DT, MYO1E, CSNK1G1, GLCE, KIF23, KIF23-AS1, CELF6, ENSG00000273025, EDC3, SIN3A, CIMAP1C, ENSG00000277782, EFL1, SAXO2, WHAMM, ENSG00000286505, MIR9-3HG, AC133637.2, GDPGP1, CIB1, ENSG00000284626, ENSG00000275674,
LUC7L, ENSG00000228201, WDR90, TSR3, GNPTG, CRAMP1, IFT140, NUBP2, SPSB3, SYNGR3, AC005606.2, AMDHD2, SRRM2, SRRM2-AS1, FLYWCH1, PAQR4, ZNF213, ZNF213-AS1, TIGD7, ZNF75A, CREBBP, RSL1D1, ENSG00000263307, PARN, NDUFAB1,
ARHGAP17, ENSG00000260714, KDM8, ATXN2L, AC145285.3, TMEM219, TBC1D10B, PHKG2, PHKB, ITFG1, ENSG00000245694, NUP93, NUP93-DT, CIAPIN1, COQ9, SLC38A7, GOT2, ENSG00000245768, PHAF1, TERF2, WDR59, ENSG00000291051, CMIP, ENSG00000289733, HSBP1,
CDH13-AS2, ENSG00000288849, FBXO31, ENSG00000256982, SPIRE2, TUBB3, AC092143.2, GEMIN4, DBIL5P, CRK, ZMYND15, CXCL16, PSMB6, MINK1, DLG4, GABARAP, ENSG00000279641, NEURL4, KCTD11, NDEL1, DRC3, TOM1L2, PRPSAP2, ENSG00000289213, CPD,
GOSR1, SOCS7, EPOP, MIEN1, WIPF2, STAT3, ATP6V0A1, PTGES3L-AARSD1, RUNDC1, PTGES3L, LSM12, HROB, PNPO, ENSG00000234494, PDK2, MYCBPAP, AC021491.1, VEZF1, ENSG00000290039, RAD51C, TEX14, IGBP1C, APPBP2, ENSG00000259349, PPM1D,
TANC2, AC005972.3, TCAM1P, AMZ2P1, ENSG00000237854, LOC124904048, ENSG00000291214, AMZ2, UNK, MIR4738, AANAT, UBE2O, AC139530.1, ENSG00000262660, MRPL12, ASPSCR1, DUS1L, AP001178.1, NDUFV2, ENSG00000265257, ENSG00000288939, ANKRD12, NDUFV2-AS1, AP005137.2, EPG5,
C18orf32, AC100778.3, MIR1539, SKA1, NARS1, CDC34, FSTL3, PTBP1, ABCA7, FAM174C, AC012615.1, ABHD17A, TIMM13, GNG7, ZNF57, PIAS4, AC011498.1, DPP9, PTPRS, TNFSF9, PNPLA6, AC010336.1, MAP2K7, PPAN, PPAN-P2RY11,
RAB3D, TMEM205, ZNF823, ZNF44, JUNB, GCDH, ENSG00000267598, NDUFB7, KLF2, MED26, ENSG00000141979, MYO9B, ANO8, GTPBP3, TMEM161A, ENSG00000213999, ANKRD27, RGS9BP, GAPDHS, ZNF829, ZNF568, GMFG, SAMD4B, AC011445.2, ZNF546,
MAP3K10, PLD3, C19orf47, SERTAD3-AS1, COQ8B, ITPKC, HNRNPUL1, B9D2, XRCC1, PINLYP, SMG9, CCDC61, ARHGAP35, CCDC9, AC008532.1, LMTK3, AC022154.1, BAX, PPFIA3, C19orf73, AP2A1, NUP62, KLK8, ENSG00000269388, ENSG00000267110,
DNAAF3, LOC124904795, RPL28, ZNF524, FIZ1, ZNF772, ENSG00000268163, ENSG00000268266, ZNF211, ENSG00000268750, ZNF587B, ZNF417, ENSG00000269476, ZSCAN22, LOC105372480, RPS5, MIR4754, ZBTB45, ACP1, ID2-AS1, ID2, ITGB1BP1, CPSF3, HS1BP3, ADGRF3,
SELENOI, MPV17, EIF2B4, SNX17, ZNF513, ZNF512, ENSG00000259080, SUPT7L, SLC4A1AP, MRPL33, PPP1CB, LOC100505774, WDR43, SPAST, SULT6B1, CEBPZOS, PREPL, CAMKMT, RHOQ, ATP6V1E2, MSH6, XPO1, OTX1, SERTAD2, GFPT1,
PCBP1-AS1, PCBP1, C2orf42, SFXN5, ALMS1, ENSG00000285068, ST3GAL5, ENSG00000232504, TMEM127, CIAO1, LMAN2L, UNC50, COA5, TSGA10, LIPT1, ENSG00000273155, REV1, UBXN4, QTMAN, MMADHC, MMADHC-DT, ARL5A, ARL6IP6, PRPF40A, PKP4,
CCDC148, CERS6, FASTKD1, DYNC1I2, METAP1D, PDK1, ENSG00000225205, CIRSR, SCRN3, LNPK, AC074286.1, CHROMR, PMS1, ORMDL1, HIBCH, AC005540.1, HSPE1, HSPE1-MOB4, NIF3L1, PPIL3, SUMO1, CYP20A1, ENSG00000289294, FN1, ENSG00000230695,
TMBIM1, BCS1L, ZNF142, DNPEP, EPHA4, AC079834.2, MFF, MFF-DT, TRIP12, CAB39, ENSG00000289018, PTMA, MIR1244-1, COPS7B, PDE6D, GIGYF2, SCLY, GPC1, CAPN10, CAPN10-DT, PPP1R7, PASK, HDLBP, SEPTIN2, DTYMK,
NRSN2-AS1, SOX12, LZTS3, ENSG00000289183, TMEM230, CHGB, SNAP25-AS1, DSTN, DZANK1, POLR3F, CFAP61, CRNKL1, RALGAPA2, ABHD12, GINS1, ZNF337, PIGU, MYH7B, GSS, DLGAP4, RBL1, AL136172.1, PCIF1, ARFGEF2, CEBPB,
STX16-NPEPL1, GNAS, GMEB2, MHENCR, CXADR, BTG3-AS1, SYNJ1, PAXBP1-AS1, ITSN1, CRYZL1, PIGP, ENSG00000227702, PKNOX1, POFUT2, ENSG00000223768, UFD1-AS1, C22orf39, ARVCF, TANGO2, MIF, PITPNB, TTC28-AS1, ENSG00000277460, XBP1, NF2,
YWHAH, YWHAH-AS1, GGA1, ANKRD54, MIR658, PICK1, RPL3, SNORD43, MIR1281, CYB5R3, AC026202.2, THUMPD3-AS1, SETD5, XPC, LSM3, NR1D2, CNOT10, ULK4, TRAK1, CCDC13, TMEM42, MIR564, ZNF589, ARIH2, ARIH2OS,
TRAIP, DCAF1, GNL3, PBRM1, ATXN7, SCAANT1, EOGT, ENSG00000244513, CHMP2B, ZBTB20, AC026341.1, LRRC58, SLC49A4, SRPRB, AC080128.2, NCK1, NCK1-DT, HLTF, HLTF-AS1, SIAH2, ENSG00000289005, SLC33A1, ENSG00000284952, LOC105374174, MFSD1,
AC080013.5, PDCD10, SERPINI1, SEC62, FHL1P1, FNDC3B, ABCF3, RFC4, LPP, LPP-AS2, GMNC, ATP13A3, ENSG00000233058, ACAP2, PPP1R2, AC069213.1, ENSG00000260261, FAM193A, SLC75A1, MRFAP1, MRFAP1L2, CPEB2-DT, TAPT1, TAPT1-AS1, PI4K2B,
WDR19, ENSG00000249207, UBA6, UBA6-DT, NUDT9, PPM1K, PPM1K-DT, NAP1L5, UBE2D3, CISD2, PPA2, RPL34, RPL34-DT, OSTC, SEC24B, SEC24B-AS1, CAMK2D, ANXA5, MFSD8, ABHD18, PCDH10, PCDH10-DT, SLC7A11, TMEM184C, ENSG00000251298,
SLC9A3-OT1, ENSG00000225138, MRPL36, TENT4A, MTRR, FASTKD3, ENSG00000250106, RPL37, FBXO4, TMEM267, AC114956.3, CENPK, PPWD1, SREK1, AC025442.1, KGD4, FOXD1, AGGF1, ENSG00000285000, CAST, CHD1, LOC100289230, PGGT1B, AC008494.3, IRF1,
SHROOM1, AFF4, AFF4-DT, SKP1, SAR1B, SEC24A, BRD8, KIF20A, HSPA9, PAIP2, SRA1, TMCO6, ENSG00000228737, CNOT8, UBLCP1, ENSG00000288764, SLU7, HMMR, NUDCD2, NPM1, ERGIC1, NOP16, HIGD2A, DDX41, MAPK9-DT,
MIR4645, BLOC1S5, BLOC1S5-TXNDC5, ENSG00000145979, ENSG00000289257, CDKAL1, GMNN, H2AC6, ENSG00000216331, LINC00240, ENSG00000287966, LINC01012, H2AC17, H2BC17, PPP1R11, HCG20, VWA7, HLA-DOB, ANKS1A, MTCH1, PIM1, RPL7L1, CNPY3, ENSG00000287825, SRF,
TTBK1, DST, BAG2, ENSG00000226803, FAM135A, FAM135A-AS1, MTO1, PHIP, LCA5, AL391840.3, CYB5R4, ZNF292, ORC3, RARS2, AKIRIN2, RPF2, PTPRK, ENSG00000289190, SGK1, STXBP5-AS1, MTHFD1L, SNX9, MRPL18, TCP1, MAP3K4,
MAP3K4-AS1, AGPAT4, WDR27, C6orf120, ENSG00000285733, PHF10, AL354892.1, SUN1, RNF216P1, RPA3, UMAD1, ENSG00000283549, ARL4A, SNX13, ENSG00000279048, MALSU1, OSBPL3, CBX3, HNRNPA2B1, FKBP14, MINDY4, MPLKIP, SUGCT, H2AZ2, H2AZ2-DT,
SEC61G, SEC61G-DT, ZNF713, ENSG00000249773, TMEM248, SBDS, ENSG00000291153, PMS2P4, RFC2, CROT, TP53TG1, ENSG00000273623, ENSG00000276185, DBF4, SLC25A40, PEX1, RBM48, SEM1, DLX6, ORAI2, ENSG00000239569, ATXN7L1, NAMPT, NAMPT-AS1, BCAP29,
AC004839.2, PNPLA8, DOCK4, ZNF277, ASB15-AS1, MIR592, ARF5, KLHDC10, SLC35B4, AGBL3, ZNF398, ABCB8, KMT2C, LMBR1, UBE3C, MCPH1, MCPH1-DT, DUSP4, ENSG00000285601, DCTN6, DCTN6-DT, MAK16, PLPBP, PLPP5, NSD3,
AC087623.2, HGSNAT, ATP6V1H, RAB2A, ENSG00000251396, SGK3, CSPP1, COPS5, ZFAND1, E2F5, ENSG00000260493, PABPC1, OXR1, ZHX1, EFR3A, DENND3, MAF1, MROH1, RFX3, ENSG00000232104, ENSG00000288963, NOL6, SUGT1P1, UBE2R2, CREB3,
MIR6853, TMEM8B, FAM221B, ENSG00000285645, AL512604.3, EBLN3P, HNRNPK, RMI1, AGTPBP1, CDK20, IPPK, ENSG00000158169, PRXL2C, CTSV, NANS, AL359710.1, STX17, ENSG00000255145, CTNNAL1, ATP6V1G1, RC3H2, PPP6C, NAIF1, URM1, SPTAN1,
LOC101929270, TTF1, RALGDS, TRAF2, MIR4479, SAPCD2, ARSD, KLHL15, POLA1, TAB3, MAOA, ZNF674-AS1, ZNF674, SLC35A2, HUWE1, TSR2, LAS1L, SNX12, SATL1, ZNF711, ZMAT1, TCEAL8, TCEAL9, TSC22D3, PSMD10,
ATG4A, NXT2, UBE2A, MECP2, FAM50A, FUNDC2, CCNL2, MRPL20-AS1, ICMT, ICMT-DT, ACOT7, KIF1B, DFFA, KIAA2013, PRDM2, FBXO42, E2F2, RPL11, SYF2, AL031432.4, AUNIP, AL033528.2, GPATCH3, AL445490.1, AL353622.2,
TAF12, PTPRU, AK2, SFPQ, AGO3, TRAPPC3, STK40, PABPC4, CTPS1, PLK3, MMACHC, CCDC163, TMEM69, LINC00853, ENSG00000225506, AL445685.1, ENSG00000285839, KTI12, CC2D1B, AL513218.2, HOOK1, TM2D1, JAK1, AL353771.1, SSX2IP,
ODF2L, TMED5, CCDC18, BCAR3, DBT, ENSG00000230287, SLC16A1, ENSG00000226419, MAGI3, TRIM33, CSDE1, RNVU1-14, AC245014.3, RNVU1-6, ENSG00000233396, AC239799.2, H2AC21, SF3B4, APH1A, TDRKH, TDRKH-AS1, JTB, JTB-DT, UBAP2L, LTAP1,
UBE2Q1, PYGO2, ENSG00000271380, ARHGEF2, SSR2, LOC105371729, TSACC, CCT3, SNHG28, LOC124904434, UFC1, PRDX6-AS1, MRPS14, MR1, ASPM, BTG2, BTG2-DT, RBBP5, DSTYK, MAPKAPK2, PTPN14, RAB3GAP2, ENSG00000231529, URB2, TAF5L,
TSNAX, TSNAX-DT, TSNAX-DISC1, ENSG00000287856, HEATR1, MTR, CEP170, SDCCAG8, DRC8, ENSG00000272195, ZNF670-ZNF695, ZNF670, PGBD2, PITRM1, TASOR2, GDI2, AL596094.1, PIP4K2A, ARHGAP21, ARHGAP12, CCDC7, ENSG00000286409, ZNF33A, CSGALNACT2, CSGALNACT2-DT,
IPMK, JMJD1C, HNRNPH3, PBLD, VPS26A, ASCC1, ANAPC16, ANXA7, POFUT4, ENSG00000279689, VCL, ZMIZ1-AS1, PCGF5, CPEB3, MARCHF5, DNMBP, ERLIN1, BTRC, PPRC1, GBF1, C10orf95-AS1, C10orf95, MIR4482, GSTO2, ITPRIP,
SMNDC1, RAB11FIP2, CASC2, CACUL1, TIAL1, ATE1, ENSG00000226864, BUB3, B4GALNT4, AP2A2, STIM1, STIM1-AS1, AC090587.2, MIR4687, DENND2B, NRIP3, NRIP3-DT, SBF2, USP47, ENSG00000256206, SVIP, AC006299.1, EIF3M, TCP11L1, TRIM44,
COMMD9, API5, HSD17B12, ENSG00000254427, PEX16, PHF21A, AC116021.1, ATG13, HARBI1, NUP160, YPEL4, ZDHHC5, LPXN, ZFP91, ENSG00000255073, SYT7, TMEM258, FEN1, MIR611, BEST1, UBXN1, TAF6L, AP001160.2, PRDX5, TRMT112,
ZNHIT2, AP003068.3, ENSG00000289883, ENSG00000279243, AP000769.6, CCDC85B, SART1, BBS1, PITPNM1, PPFIA1, ENSG00000289074, LAMTOR1, ENSG00000255136, ARRB1, EED, ENSG00000288809, MRE11, ANKRD49, CWC15, KDM4D, ENSG00000245552, CUL5, AP003307.1, ACAT1, ENSG00000287245,
DLAT, KMT2A, SLC37A4, VPS11, LOC124902769, DPAGT1, TMEM218, ENSG00000289631, CDON, ERC1, AC004803.1, ADIPOR2, FOXM1, RHNO1, GAPDH, LINC00612, A2M-AS1, AEBP2, ENSG00000250166, C2CD5, CCDC91, AC022364.1, DENND5B, TWF1, CCDC184,
TMBIM6, POU6F1, SPRYD3, HOXC9, HOXC-AS1, RPS26, AC034102.3, MYL6B, STAT6, MARS1, DDIT3, LOC128125814, PIP4K2C, NUP107, LOC100507250, TMTC3, CEP290, ACTR6, ARL1, ALDH1L2, WASHC4, SART3, CORO1C, GLTP, AC007834.1,
TCHP, TMEM116, NAA25, PLBD2, ENSG00000290033, SRSF9, NRAV, RHOF, RAN, ENSG00000279283, GOLGA3, ZMYM2, MTIF3, HSPH1, FRY, N4BP2L2, ALG5, EXOSC8, UFM1, LINC00571, LCP1, MED4, RCBTB2, AL157813.1, ENSG00000289900,
RNASEH2B, ENSG00000233672, LINC00355, DNAJC3, DNAJC3-DT, UBAC2, UBAC2-AS1, ENSG00000280734, BIVM, POGLUT2, BIVM-ERCC5, PRECSIT, ENSG00000259003, ENSG00000259054, MRPL52, TINF2, ENSG00000289979, KHNYN, CBLN3, HECTD1, DTD2, ENSG00000203546, SPTSSA, KLHDC2, MAP4K5,
AP5M1, EXOC5, RDH11, ZFYVE26, SLC39A9, ERH, COQ6, FAM161B, YLPM1, JDP2, ENSG00000259319, ENSG00000289918, AHSA1, VIPAS39, CALM1, CPSF2, NDUFB1, UBR7, GON7, BDKRB2, ENSG00000258691, VRK1, CYP46A1, DYNC1H1, CKB,
BAG5, COA8, ENSG00000256500, ZBTB42, CDCA4, TJP1, OTUD7A, CDIN1, TSLIG3B, BMF, INAFM2, RAD51, RAD51-AS1, OIP5-AS1, OIP5, NUSAP1, TTBK2, SPG11, TRIM69, AC051619.7, MIR4716, TRPM7, LOC128092252, ENSG00000273674, AP4E1,
CCPG1, PIERCE2, USP3, SNX1, SPG21, RNU5B-1, UACA, HEXA, HEXA-AS1, ENSG00000260729, BBS4, HIGD2B, SCAMP2, IMP3, AC105020.6, SNX33, ENSG00000246877, FBXO22, HMG20A, PEAK1, SKIC8, AC090607.5, TLNRD1, KIF7, MESP1,
NGRN, ENSG00000289200, SPATA41, JMJD8, UBE2I, AC120498.9, CLCN7, JPT2, EME2, HAGH, FAHD1, NTHL1, TSC2, TEDC2, ENSG00000260874, CEMP1, MIR3178, LOC101929566, AC025283.2, HMOX2, NMRAL1, NUDT16L1, ZNF500, NDE1, ARL6IP1,
ENSG00000260342, TMC7, METTL9, SPNS1, ENSG00000261067, SEZ6L2, ZNF747, ZNF688, AC002310.2, PRR14, ENSG00000280211, ZNF668, ZNF646, GPT2, SIAH1, CHD9, RBL2, IRX3, RSPRY1, PSME3IP1, LOC388282, FCSK, ZFHX3-AS1, LINC01572, AC009053.2,
PDPR2P, RFWD3, TMPOP2, ZNRF1, TMEM170A, ENSG00000261717, GSE1, FANCA, DRC4, TIMM22, INPP5K, PITPNA-AS1, MIR22HG, OVCA2, AC090617.10, PAFAH1B1, HASPIN, RABEP1, NUP88, RPAIN, ENSG00000215067, RNASEK, BCL6B, DVL2, EIF5A,
AC113189.1, WRAP53, CTC1, ENSG00000251537, AC005324.5, AC104024.3, RASD1, GID4, ATPAF2, MIEF2, SMCR8, TOP3A, B9D1, AC124066.1, USP22, MAP2K3, SPAG5, ENSG00000227543, BLTP2, FAM222B, TAOK1, AC068025.1, MIR4523, UTP6, ZNF207,
MIR632, LIG3, GGNBP2, AATF, CDK12, GRB7, CASC3, NKIRAS2, SLC25A39, NMT1, DCAKD, CDC27, NFE2L1, NFE2L1-DT, SNF8, ENSG00000289021, H1-9P, MMD, SMG8, GDPD1, RNFT1, RNFT1-DT, PSMC5, FTSJ3, SNORD104,
SNHG25, SNORA50C, ENSG00000281311, BPTF, AC005332.1, NAT9, SLC38A12, MRPL58, GRB2, ACOX1, TEN1, TEN1-CDK3, PRCD, MFSD11, SRSF2, ENGASE, ACTG1, NPLOC4, TSPAN10, HGS, ARL16, NARF, NARF-AS2, QTGAL, CLUL1,
AP002478.2, NAPG, SEH1L, ZNF24, ELP2, SLC39A6, ENSG00000288917, SMAD2, CTIF, MBD1, TMX3, TIMM21, FBXO15, RBFA, AC090360.1, BSG, ENSG00000279753, POLR2E, STK11, NDUFS7, C19orf25, MKNK2, AP3D1, ENSG00000288906, LOC105372244,
MFSD12, AC005786.2, DAPK3, ZBTB7A, MPND, PLIN3, ENSG00000289543, NDUFA11, VMAC, ENSG00000267314, ENSG00000267740, CD320, RAVER1, AC114271.1, CDKN2D, TMED1, C19orf38, CARM1, DHPS, ENSG00000285589, MAST1, SYCE2, MIR5695, FARSA, IER2,
PRKACA, BRD4, LOC124904643, RAB8A, AP1M1, AC020911.3, C19orf44, CALR3, HAUS8, UNC13A, ARRDC2, KLHL26, GATAD2A, ZNF254, AC092279.1, NUDT19, ENSG00000267475, KCTD15, GARRE1, NPHS1, ZNF566, ZNF566-AS1, ZNF875, ZNF570, ZNF569,
ZFP30, ZNF781, SIRT2, NFKBIB, PLEKHG2, BLVRB, SPTBN4, EXOSC5, BCKDHA, DMAC2, ARHGEF1, RABAC1, ZNF428, ZNF233, ENSG00000267188, ZNF229, ENSG00000267348, ERCC1, PNMA8C, BBC3, IZUMO1, NUCB1, DHDH, GYS1, RUVBL2,
SNRNP70, PIH1D1, LOC105372435, PTOV1, ATF5, CTU1, ZNF613, ZNF350, MYADM, U2AF2, ZNF749, ZNF552, ZNF587, EIPR1, AC099344.2, TTC32, ENSG00000271991, WDR35, WDR35-DT, ATAD2B, UBXN2A, ASXL2, SLC35F6, CCDC121, GPN1,
ENSG00000119812, COX7A2L, ZFP36L2, LINC01126, PPM1B, ENSG00000273106, ENSG00000285542, SRBD1, FBXO11, LOC100506235, EML6, RTN4, SNRNP27, DUSP11, DCTN1, MRPL53, HK2, HK2-DT, ENSG00000204685, ARID5A, SEMA4C, MITD1, MRPL30, CNOT11, CHCHD5,
SLC20A1, ENSG00000237753, CKAP2L, NIFK, ORC4, MBD5, FMNL2, UPP2, ACVR1, TANK, ENSG00000224467, ERICH2, NFE2L2, AC079305.1, PLEKHA3, ITPRID2, ENSG00000260742, NABP1, ENSG00000288900, CCDC150, MOB4, NDUFS1, EEF1B2, PIKFYVE, KANSL1L,
AC006994.2, MARCHF4, ARPC2, AAMP, PNKD, USP37, CNOT9, CDK5R2, CNPPD1, RETREG2, ANKZF1, ATG9A, FBXO36, EIF4E2, TIGD1, MIR5001, MTERF4, ENSG00000289253, NRSN2, SRXN1, DDRGK1, ADISSP, CDS2, SNAP25, MKKS,
ESF1, NDUFAF5, FLRT3, DTD1, NANP, ZNF337-AS1, HM13, HM13-AS1, MAPRE1, E2F1, AHCY, ITCH, ENSG00000289720, MMP24OS, SCAND1, DLGAP4-AS1, MANBAL, SNHG17, ZHX3, TTPAL, ZSWIM1, AL162458.1, RNF114, PEDS1-UBE2V1, PEDS1,
LINC01270, PTPN1, LSM14B, ENSG00000289236, PSMA7, SS18L1, DIDO1, GID8, LOC105372725, DONSON, RCAN1, TTC3, BRWD1, ENSG00000255568, RIPK4, ENSG00000289513, CFAP410, AP001062.2, SUMO3, HIRA, GNB1L, ENSG00000289960, DGCR6L, AC007663.3, ZNF74,
THAP7, THAP7-AS1, RSPH14, RAB36, LRP5L, TPST2, Z93930.2, SF3A1, CCDC157, MORC2, TUG1, AL008719.1, FBXO7, TOM1, AL008635.1, AL022313.2, IFT27, PDXP-DT, PDXP, ENSG00000100101, NOL12, GTPBP1, RBX1, L3MBTL2, RANGAP1,
SMDT1, POLDIP3, Z93241.1, RNU12, PACSIN2, MCAT, SULT4A1, ENSG00000235159, ENSG00000289044, BX539320.1, SELENOO, TRABD-AS1, DENND6B, CHKB-DT, ARL8B, HDAC11, HDAC11-AS1, NR2C2, FGD5-AS1, TBC1D5, RPL15, THRB, ENSG00000228791, CMTM6, GLB1,
TMPPE, GOLGA4, GOLGA4-AS1, XYLB, CSRNP1, AC092053.2, LOC105377035, EIF1B, ENTPD3-AS1, RPL14, ZNF620, SEC22C, ENSG00000289558, ZNF501, CCDC51, TMA7, DALRD3, NDUFAF3, IFRD2, RASSF1, RASSF1-AS1, AC096920.1, GLT8D1, SPCS1, CCDC66,
SLMAP, MITF, RIOX2, ENSG00000288896, B4GALT4, SEC22A, KLF15, RUVBL1, COPG1, ENSG00000206417, AMOTL2, TRPC1, AC072028.1, COMMD2, AC092944.1, KPNA4, KRT8P12, PHC3, EIF5A2, AC061708.1, ECT2, DNAJC19, SOX2-OT, SNHG33, ABCC5,
POLR2H, TNK2, RUBCN, FYTTD1, TACC3, TMEM129, NSD2, KIAA0232, TADA2B, CFAP184, LCORL, SEPSECS, ENSG00000281501, PGM2, APBB2, FRYL, LOC107986281, CLOCK, ENSG00000272969, USO1, NUP54, ENSG00000286074, CNOT6L, ENSG00000289379, BMP2K,
BMP2K-DT, AFF1, C4orf36, ADH5, LOC100507053, ENSG00000246560, SGMS2, PITX2, SPRY1, HSPA4L, JADE1, NOCT, RAB33B, RAB33B-AS1, NR3C2, LRBA, ARFIP1, TIGD4, TMEM144, PPID, TMEM192, KLHL2, CPE, IRF2, IRF2-DT,
AC099343.4, OTULIN, OTULIN-DT, MTMR12, TTC23L, TTC23L-AS1, RAD1, BRIX1, SKP2, LMBRD2, ZBTB35, CDC20B, MIR449C, AC008937.1, DIMT1, MAST4, CENPH, ENSG00000280187, CDK7, ANKRD31, SCAMP1, SERINC5, ENSG00000288741, ARRDC3-AS1, ERAP1,
RIOK2, AC008883.3, RGMB, RGMB-AS1, SLC25A46, KCNN2, COMMD10, ENSG00000271918, TNFAIP8, GRAMD2B, LMNB1, PRRC1, LYRM7, FNIP1, ENSG00000273217, ENSG00000279584, SLC22A4, VDAC1, AC008608.2, CAMLG, PCBD2, ENSG00000279799, UBE2D2, APBB3, SLC35A4,
MIR6831, WDR55, ZMAT2, ARHGAP26, ADRB2, CSNK1A1, RPS14, GM2A, CLINT1, MIR3912, BNIP1, ENSG00000253172, FAF2, MXD3, TMED9, HNRNPAB, ENSG00000289390, SQSTM1, MGAT1, FOXQ1, GMDS, GMDS-DT, RIOK1, CAGE1, TXNDC5,
TFAP2A-AS2, TMEM14B, TMEM14B-DT, ENSG00000272162, GFOD1, RANBP9, NHLRC1, TDP2, ACOT13, BTN3A1, BTN3A3, H2BC14, H2AC14, AL358933.1, ZSCAN16-AS1, ZSCAN23, AL645939.5, MDC1, TUBB, APOM, BAG6, HSPA1B, ENSG00000289829, PPT2, PPT2-EGFL8,
LOC100507547, ENSG00000285085, LEMD2, ZFAND3, NFYA, CCND3, TAF8, MRPS18A, BEND6, CDC50A, TMEM30A-DT, MYO6, TENT5A, SNX14, LOC124901355, RNGTT, ENSG00000280277, ENSG00000289931, CASP8AP2, OSTM1, TUBE1, FAM229B, NUS1, ENSG00000289372, CEP85L,
TRMT11, ECHDC1, AKAP7, SLC2A12, EPM2A, AL023806.1, LRP11, ULBP2, LINC02901, WTAP, ENSG00000112541, LINC00602, CEP43, Z94721.1, ENSG00000272980, Z94721.3, MAFK, GNA12, RNF216, DAGLB, ICA1, ENSG00000229970, ENSG00000244239, ENSG00000271253, TOMM7,
ENSG00000286703, ENSG00000228015, CDK13, ENSG00000259826, POLR2J4, ENSG00000273432, ENSG00000290872, NUDCD3, DDX56, FIGNL1, ENSG00000290114, NIPSNAP2, KCTD7, ENSG00000284461, TYW1B, BAZ1B, BCL7B, ELN-AS1, RCC1L, YWHAG, PCLO, CYP51A1, CYP51A1-AS1, TRIM4, ZKSCAN1
